Curated Gene Ontology annotations of one organism
Evidence codes: EXP inferred from experiment

extracellular region (cellular component, GO:0005576)
- P0DUW7 (Antioxidant protein SmP90): located in, EXP PMID:22627106

nematocyst (cellular component, GO:0042151)
- P0DUW7: located in, EXP PMID:22627106

Organism: Stomolophus meleagris
